# adrenal gland disease

Organism: Danio rerio
Source: Alliance of Genome Resources disease annotations
Evidence codes: IEA electronic annotation

An endocrine system disease that is located in the adrenal gland.

Associated genes (8):
- rhcga (Rh family C glycoprotein a): marker via orthology, IEA based on Rhcg (Rno)
- rhcgb (Rh family C glycoprotein b): marker via orthology, IEA based on Rhcg (Rno)
- cyp11c1 (cytochrome P450, family 11, subfamily C, polypeptide 1): implicated via orthology, IEA based on CYP11B2 (Hsa)
- baxa (BCL2 associated X, apoptosis regulator a): marker via orthology, IEA based on Bax (Rno)
- tlr4ba (toll-like receptor 4b, duplicate a): marker via orthology, IEA based on Tlr4 (Rno)
- zgc:153993 (zgc:153993): marker via orthology, IEA based on Bax (Rno)
- bcl2a (BCL2 apoptosis regulator a): marker via orthology, IEA based on Bcl2 (Rno)
- rhcgl1 (Rh family, C glycoprotein, like 1): marker via orthology, IEA based on Rhcg (Rno)

Further genes annotated to more specific terms (88):
drd2a nr0b1 ptpn22 hsd11b2 ciita kcnj1a.2 elovl1a clcn2a crhb serpina1 slc12a1 kcnj1a.3 abcd3b abcd3a igfbp3 pde11al prkacab abcd1 mhc2d8.45b1 cyp11a1.1 pomcb cybb acsbg2 kcnj1a.6 elovl7a
acox1 zgc:174259 clec16a armc5 gnas kcnj5 mrap zgc:113828 si:ch211-186e20.7 cyp11a1.2 txnrd2.2 star tbx19 cyp21a2 nnt pex5 tp53 cyp17a2 clcn2b drd2b kcnj1a.1 mmp9 clcn2c kdm1a mhc2dbb
hsd3b2 mc2r acsbg1 cdkn1ca pde11a elovl1b pole pde8b mmp2 bsnd clcnk kcnj1a.4 elovl7b mhc2dcb mhc2dgb zgc:174260 ndnl2 kcnj1b nnt2 igfals cdkn1cb nr3c1 serpina1l porb ren
ptn cacna1hb prkar1ab pora kcnj1a.5 cyp17a1 pomca serpina7 prkar1aa cacna1ha mhc2dab prkacaa aaas

Identifier: DOID:9553
Synonyms: adrenal gland diseases
Parent terms: is a endocrine system disease
Child terms with annotated genes: congenital adrenal hyperplasia (14); familial glucocorticoid deficiency (5); corticosteroid-binding globulin deficiency (5); adrenal cortex disease (47); Adrenal Gland Neoplasms (5); Adrenal Insufficiency (36)
